GO term: adenyl-nucleotide exchange factor activity
Species: Pseudomonas aeruginosa PAO1
Database: Gene Ontology annotations
Description: Binds to and stimulates the hydrolysis and exchange of adenyl nucleotides by other proteins.
Identifier: GO:0000774
Parent terms: is a ATPase regulator activity
Aspect: molecular function
Evidence codes: IBA biological aspect of ancestor; IEA electronic annotation

Genes annotated directly (1):
- grpE (heat shock protein GrpE): enables, IEA; IBA
